Organism: Rattus norvegicus
Source: miEAA, Cellular miRNAome Highly expressed mature

microRNAs (9):
- rno-let-7f-5p
- rno-miR-27a-3p
- rno-miR-143-3p
- rno-miR-21-5p
- rno-miR-10b-5p
- rno-let-7c-5p
- rno-miR-30a-5p
- rno-miR-22-3p
- rno-miR-181a-5p

microRNA set: Highly expressed in Fibroblast endometrial stroma
